Organism: Homo sapiens
Source: Harmonizome dataset Reactome Pathways 2024
Set type: pathway
Association: protein-pathway associations from curated pathways
Measurement: association by literature curation

Genes (7):
IRS1, SOS1, IRS2, KRAS, NRAS, GRB2, HRAS

Set: SOS-mediated signalling
Link: https://reactome.org/PathwayBrowser/#/R-HSA-112412
